Phenotype: Increased CSF interferon alpha
Species: Homo sapiens
Database: Human Phenotype Ontology gene annotations
Description: Increased concentration of interferon alpha in the cerebrospinal fluid (CSF).
Identifier: HP:0009709
Parent terms: is a Abnormal CSF metabolite concentration

Genes with this phenotype in their diseases (9):
- ADAR (adenosine deaminase RNA specific): Aicardi-Goutières syndrome (ORPHA:51, frequent); Aicardi-Goutieres syndrome 6 (OMIM:615010, 10/10)
- IFIH1 (interferon induced with helicase C domain 1): Aicardi-Goutières syndrome (ORPHA:51, frequent)
- LSM11 (LSM11, U7 small nuclear RNA associated): Aicardi-Goutières syndrome (ORPHA:51, frequent)
- RNASEH2A (ribonuclease H2 subunit A): Aicardi-Goutières syndrome (ORPHA:51, frequent)
- RNASEH2B (ribonuclease H2 subunit B): Aicardi-Goutières syndrome (ORPHA:51, frequent)
- RNASEH2C (ribonuclease H2 subunit C): Aicardi-Goutières syndrome (ORPHA:51, frequent)
- RNU7-1 (RNA, U7 small nuclear 1): Aicardi-Goutières syndrome (ORPHA:51, frequent)
- SAMHD1 (SAM and HD domain containing deoxynucleoside triphosphate triphosphohydrolase 1): Aicardi-Goutières syndrome (ORPHA:51, frequent)
- TREX1 (three prime repair exonuclease 1): Aicardi-Goutieres syndrome 1 (OMIM:225750, 34/34); Aicardi-Goutières syndrome (ORPHA:51, frequent)
